Organism: Homo sapiens
Source: Human Phenotype Ontology gene annotations

Genes with this phenotype in their diseases (2):
- ZRSR2 (zinc finger CCCH-type, RNA binding motif and serine/arginine rich 2): orofaciodigital syndrome 21 (OMIM:301132, 1/7)
- GDF5 (growth differentiation factor 5): brachydactyly type A1C (OMIM:615072, 4/4); brachydactyly type C (OMIM:113100, 2/3)

Phenotype: Short middle phalanx of the 3rd finger
Hypoplasia (congenital reduction in size) of the middle phalanx of the third finger.
Identifier: HP:0009439
Synonyms: Brachymesophalangy III (finger); Hypoplastic/small middle phalanx of the 3rd finger; Short middle bone of middle finger
Parent terms: is a Short middle phalanx of finger; is a Aplasia/Hypoplasia of the middle phalanx of the 3rd finger; is a Short 3rd finger
